peptide catabolic process
Candida albicans SC5314, Gene Ontology annotations

The chemical reactions and pathways resulting in the breakdown of peptides, compounds of 2 or more (but usually less than 100) amino acids where the alpha carboxyl group of one is bound to the alpha amino group of another.

Identifier: GO:0043171
Synonyms: peptide breakdown; peptide catabolism; peptide degradation
Parent terms: is a peptide metabolic process; is a catabolic process
Aspect: biological process
Evidence codes: IBA biological aspect of ancestor

Genes annotated directly (3):
- APE2 (metallo-aminopeptidase): involved in, IBA
- CAALFM_C604180WA (uncharacterized protein): involved in, IBA
- STE23 (metalloendopeptidase): involved in, IBA
